Organism: Candida albicans SC5314
Source: Gene Ontology annotations
Aspect: molecular function
Evidence codes: IBA biological aspect of ancestor

Genes annotated directly (1):
- CIS2 (gamma-glutamyltransferase): enables, IBA

GO term: glutathione gamma-glutamate hydrolase
Catalysis of the reaction: glutathione + H2O = L-cysteinylglycine + L-glutamate.
Identifier: GO:0036374
Synonyms: glutathione hydrolase activity
Parent terms: is a omega peptidase activity; is a threonine-type peptidase activity
